Organism: Rattus norvegicus
Source: miEAA, miRBase Seed family mature

microRNAs (1):
- rno-miR-488-3p

microRNA set: UGAAAGG
